insect pharynx development
Drosophila melanogaster, Gene Ontology annotations

The process whose specific outcome is the progression of insect pharynx over time, from its formation to the mature structure.

Identifier: GO:0160095
Parent terms: is a pharynx development
Aspect: biological process
Evidence codes: IMP mutant phenotype

Genes annotated directly (1):
- cnc (cap-n-collar): involved in, IMP PMID:10952900
